pancreatic carcinoma
Rattus norvegicus, Alliance of Genome Resources disease annotations

A pancreas cancer that derives from epithelial cells located in the exocrine pancreas.

Identifier: DOID:4905
Synonyms: carcinoma of pancreas; exocrine pancreas carcinoma; pancreatic acinar carcinoma
Parent terms: is a malignant exocrine pancreas neoplasm; is a carcinoma
Child terms with annotated genes: pancreatic ductal carcinoma (110); pancreatic adenocarcinoma (69); pancreatic solid pseudopapillary carcinoma (1)
Evidence codes: IEA electronic annotation; IEP expression pattern

Associated genes (11):
- Cdkn1a (cyclin-dependent kinase inhibitor 1A): marker via orthology, IEA based on CDKN1A (Hsa)
- Cdkn2a (cyclin-dependent kinase inhibitor 2A): implicated via orthology, IEA based on CDKN2A (Hsa)
- Cdkn2b (cyclin-dependent kinase inhibitor 2B): implicated via orthology, IEA based on CDKN2A (Hsa)
- Chd3 (chromodomain helicase DNA binding protein 3): marker, IEP PMID:21472101
- Dact2 (dishevelled-binding antagonist of beta-catenin 2): implicated via orthology, IEA based on dact2 (Dre)
- Hnrnpa2b1 (heterogeneous nuclear ribonucleoprotein A2/B1): marker, IEP PMID:21472101
- Kdr (kinase insert domain receptor): implicated via orthology, IEA based on KDR (Hsa)
- Kras (KRAS proto-oncogene, GTPase): implicated via orthology, IEA based on Kras (Mmu)
- Mir155 (microRNA 155): marker via orthology, IEA based on MIR155 (Hsa)
- Myc (MYC proto-oncogene, bHLH transcription factor): implicated via orthology, IEA based on MYC (Hsa), Myc (Mmu)
- Raf1 (Raf-1 proto-oncogene, serine/threonine kinase): marker, IEP PMID:2278633

Further genes annotated to more specific terms (128):
- Ace (angiotensin I converting enzyme)
- Ace2 (angiotensin converting enzyme 2)
- Adam8 (ADAM metallopeptidase domain 8)
- Adam9 (ADAM metallopeptidase domain 9)
- Adgrb1 (adhesion G protein-coupled receptor B1)
- Agr2 (anterior gradient 2, protein disulphide isomerase family member)
- Akr7a2 (aldo-keto reductase family 7, member A2)
- Akt3 (AKT serine/threonine kinase 3)
- Alb (albumin)
- Anxa2 (annexin A2)
- Anxa5 (annexin A5)
- Anxa8 (annexin A8)
- Apoc1 (apolipoprotein C1)
- Bmi1 (BMI1 proto-oncogene, polycomb ring finger)
- Braf (B-Raf proto-oncogene, serine/threonine kinase)
- Calr (calreticulin)
- Cbx7 (chromobox 7)
- Cckar (cholecystokinin A receptor)
- Cckbr (cholecystokinin B receptor)
- Ccnd1 (cyclin D1)
- Ccne1 (cyclin E1)
- Ccne2 (cyclin E2)
- Cd40 (CD40 molecule)
- Cd59b (CD59b molecule)
- Cdk4 (cyclin-dependent kinase 4)
- Cdk6 (cyclin-dependent kinase 6)
- Cfhr2l1 (complement factor H-related 2-like 1)
- Cldn4 (claudin 4)
- Cxcr4 (C-X-C motif chemokine receptor 4)
- Dnmt1 (DNA methyltransferase 1)
- Dnmt3b (DNA methyltransferase 3 beta)
- E2f1 (E2F transcription factor 1)
- Egf (epidermal growth factor)
- Eif5a (eukaryotic translation initiation factor 5A)
- Eif5a2 (eukaryotic translation initiation factor 5A2)
- Faslg (Fas ligand)
- Fgf2 (fibroblast growth factor 2)
- Foxm1 (forkhead box M1)
- Fscn1 (fascin actin-bundling protein 1)
- Fubp1 (far upstream element binding protein 1)
- Glipr2 (GLI pathogenesis-related 2)
- Got1 (glutamic-oxaloacetic transaminase 1)
- Gstp1 (glutathione S-transferase pi 1)
- Gstt1 (glutathione S-transferase theta 1)
- Hdac1 (histone deacetylase 1)
- Hdac1l (histone deacetylase 1-like)
- Heatr1 (HEAT repeat containing 1)
- Hras (HRas proto-oncogene, GTPase)
- Hrasl1 (HRas proto-oncogene, GTPase like 1)
- Hrg (histidine-rich glycoprotein)
- Hrgl1 (histidine-rich glycoprotein like 1)
- Hsc70-ps1 (heat shock cognate protein 70, pseudogene 1)
- Hspa8 (heat shock protein family A (Hsp70) member 8)
- Hspa8-ps23 (heat shock protein family A (Hsp70) member 8, pseudogene 23)
- Igf1r (insulin-like growth factor 1 receptor)
- Il4 (interleukin 4)
- Il4r (interleukin 4 receptor)
- Ins1 (insulin 1)
- Ins2 (insulin 2)
- Jak1 (Janus kinase 1)
- Kdm2b (lysine demethylase 2B)
- Krt7 (keratin 7)
- L1cam (L1 cell adhesion molecule)
- Map2k1 (mitogen activated protein kinase kinase 1)
- Mapk1 (mitogen activated protein kinase 1)
- Mapk10 (mitogen activated protein kinase 10)
- Mapk3 (mitogen activated protein kinase 3)
- Mapk8 (mitogen-activated protein kinase 8)
- Mapk9 (mitogen-activated protein kinase 9)
- Mcm7 (minichromosome maintenance complex component 7)
- Mdm2 (MDM2 proto-oncogene)
- Men1 (menin 1)
- Met (MET proto-oncogene, receptor tyrosine kinase)
- Mgmt (O-6-methylguanine-DNA methyltransferase)
- Mir494 (microRNA 494)
- Mmp2 (matrix metallopeptidase 2)
- Mmp9 (matrix metallopeptidase 9)
- Msln (mesothelin)
- Muc1 (mucin 1, cell surface associated)
- Muc3a (mucin 3A, cell surface associated)
- Muc3l1 (mucin 3 like 1)
- Muc4 (mucin 4, cell surface associated)
- Muc5ac (mucin 5AC, oligomeric mucus/gel-forming)
- Muc5b (mucin 5B, oligomeric mucus/gel-forming)
- Nfkb1 (nuclear factor kappa B subunit 1)
- Nme1 (NME/NM23 nucleoside diphosphate kinase 1)
- Nras (NRAS proto-oncogene, GTPase)
- Ntrk3 (neurotrophic receptor tyrosine kinase 3)
- Palld (palladin, cytoskeletal associated protein)
- Pax6 (paired box 6)
- Pik3cg (phosphatidylinositol-4,5-bisphosphate 3-kinase, catalytic subunit gamma)
- Pik3r2 (phosphoinositide-3-kinase regulatory subunit 2)
- Plat (plasminogen activator, tissue type)
- Pld1 (phospholipase D1)
- Pms1 (PMS1 homolog 1, mismatch repair system component)
- Pparg (peroxisome proliferator-activated receptor gamma)
- Ptprb (protein tyrosine phosphatase, receptor type, B)
- Ptprm (protein tyrosine phosphatase, receptor type, M)
- Rac1 (Rac family small GTPase 1)
- Rala (RAS like proto-oncogene A)
- Ralb (RAS like proto-oncogene B)
- Ralbp1 (ralA binding protein 1)
- Ralbp1l1 (ralA binding protein 1 like 1)
- Rnf2 (ring finger protein 2)
- Rxra (retinoid X receptor alpha)
- S100a8 (S100 calcium binding protein A8)
- Serpina1 (serpin family A member 1)
- Smad2 (SMAD family member 2)
- Smad4 (SMAD family member 4)
- Smad7 (SMAD family member 7)
- Smo (smoothened, frizzled class receptor)
- Src (SRC proto-oncogene, non-receptor tyrosine kinase)
- Tgfb1 (transforming growth factor, beta 1)
- Tgfb2 (transforming growth factor, beta 2)
- Tgfb3 (transforming growth factor, beta 3)
- Tgfbr1 (transforming growth factor, beta receptor 1)
- Tgfbr2 (transforming growth factor, beta receptor 2)
- Thbs1 (thrombospondin 1)
- Tmprss3 (transmembrane serine protease 3)
- Tp53 (tumor protein p53)
- Tp63 (tumor protein p63)
- Tp73 (tumor protein p73)
- Tsc2 (TSC complex subunit 2)
- Tymp (thymidine phosphorylase)
- Vegfc (vascular endothelial growth factor C)
- Vegfd (vascular endothelial growth factor D)
- Vhl (von Hippel-Lindau tumor suppressor)
- Vnn1 (vanin 1)
